# WDR6

Organism: Homo sapiens
Source: Harmonizome dataset Pathway Commons Protein-Protein Interactions
Set type: interacting protein
Association: protein-protein associations from low-throughput or high-throughput protein-protein interaction data
Measurement: association by data aggregation

WD repeat domain 6. This gene encodes a member of the WD repeat protein family. WD repeats are minimally conserved regions of approximately 40 amino acids typically bracketed by gly-his and trp-asp (GH-WD), which may facilitate formation of heterotrimeric or multiprotein complexes. The encoded protein interacts with serine/threonine kinase 11, and is implicated in cell growth arrest. [provided by RefSeq, Aug 2008] (NCBI Entrez Gene Database, 11180)

Genes (771):
UPF1, DBR1, FGD6, CALM1, PASK, PABPC4, GAREM1, ATAD3B, SIPA1L2, SDF4, PIK3R3, ZC3H4, RPS29, RPS7, CNBP, CNNM3, FAF2, FOXK2, FASN, RPS11, RPS17, MYH9, DDX5, RPL37, HNRNPF,
EIF2S1, SLC25A13, TARS2, UBA52, PTPN12, ERH, PABPN1, CSNK1A1, AMOT, ENAH, LETM1, EIF3I, RPS12, AGK, COXFA4, CD2AP, ASCC2, RPS6, CHD4, NUDT21, NUP160, ASF1A, CYB5R3, LONP1, PRKDC,
FLOT1, NDUFA8, SLC1A5, H2BC5, NBPF8, DNM2, FBL, TSLIG3B, RUBCN, RPL29, PRKAB2, GPRASP2, PTBP1, GCN1, RTCA, CACYBP, H2BC12L, RPLP0P6, EEF1A1, H2AC20, IGF2BP1, ACACA, PRKAB1, RBL2, USP9X,
VDAC1, PSPC1, TAB1, FRS2, ASAP2, ARHGAP20, RPL7A, RPN1, ATXN2L, UBE2S, HSPA6, DNAJA2, NUP205, MBD3, EIF3H, RPL27A, STAT1, SLC7A5, CDC42EP1, PRKAA2, ASPH, MYH10, CREBBP, YWHAH, TUBA1B,
STAMBP, RHOT1, SLAIN2, NXF1, EPB41L2, PYCR3, VKORC1, PRKAA1, GAB2, HSPA5, SLC39A7, XRN2, RPL22, TSLIG3A, RARS1, SRPRB, POLR2H, PCBP2, G2E3, H2BC18, CPSF1, RB1, SSR4, RPN2, EIF3L,
SMC3, TRAFD1, HRNR, CSNK1D, BCLAF1, LDHB, CTTN, LGALS3BP, IGF2BP2, DOCK4, DNAJB1, DDX1, TUBB3, EIF2S2, IPO7, RNF169, GYG1, RPL24, PRMT1, PIK3CB, HNRNPL, PELO, STOML2, SLC25A31, CBL,
NARS1, HAUS5, DHX15, GTF3C3, OBSL1, WDR26, H2BC26, STUB1, TTYH2, TIMMDC1, KHSRP, RGPD4, HNRNPA3, THOC2, KIF5B, BECN1, GAB1, H2AC7, RPL8, RPL38, HNRNPA1, DNM1, FUBP1, GNB2, ALG1,
ACTBL2, PPM1B, H2BC9, IMPDH2, EIF3E, YWHAQ, RFC3, DCAF1, PUF60, PTPN18, IARS1, DNM3, SH3PXD2A, WDR44, ZNF568, H2BC21, HBS1L, RFC1, ELMO2, HACD3, RPL31, SRSF2, STIP1, RPS27, IRS1,
BMAL1, SLC3A2, H2BC13, PNKD, MTA2, ABCD3, SIPA1L3, PTPRA, RPS5, SNRPD3, TMOD1, PARVB, RPL23, MYCBP, RPS3A, MATR3, PIK3C3, RPS24, GTF2I, ILF2, CPSF7, CALU, TIA1, DFFA, CLN6,
MYO1C, EIF3C, TOP2B, PPP2R1B, HSD17B12, AP2M1, SLC25A3, H2AC19, SH2D5, ENY2, CDKN2A, NUP93, ATXN10, UBC, HSPA4L, SSR3, PPIP5K2, SART1, RALY, CCDC85C, PRPF31, KPNA2, PPP6C, SFPQ, DDX3X,
SSR1, MAGED1, RPLP0, DDB1, IQGAP2, SLC2A1, KAT8, POLDIP2, IFIH1, DDX17, PPP6R3, PRPF19, FAM53C, YWHAB, PHB2, PPP2CA, TUBB, RPS10, HACL2, HIGD1A, SYNCRIP, PPP2R5C, YWHAE, NONO, CLPB,
FKBP5, ILK, FMR1, GRB2, U2AF1, RPL21, TIAL1, STAT2, H2BC12, TRMT61A, XPOT, SLC25A1, TRABD, PCID2, RBM3, SDF2L1, BASP1, DDX3Y, RPS13, FOXK1, CIRBP, ERRFI1, SNW1, MAP2K7, USP10,
DOCK7, MSL3, DNAJA4, TRAP1, HSPA1B, PUS1, SLC25A22, FKBP8, KARS1, PRKACA, PIK3AP1, KIAA0232, TUBA1C, LAGE3, MLF2, TUBA4A, PTGES3, TUBB2B, FAM27E3, RPL7, ZRANB2, DDOST, IMMT, HSPB1, RAB7A,
RPS14, LZTR1, SLC25A33, ZFP91, COPS5, RASAL3, TUBB6, HNRNPU, YWHAG, TROAP, SOS1, NOB1, TUBB4B, H4C6, HNRNPAB, SLC16A1, GATAD2A, POLR2B, TMEM33, P4HA2, HNRNPDL, SREK1, IGF2BP3, RAB1B, EEF1A2,
SIPA1L1, WIPF1, MARS1, HNRNPUL2, PTBP3, EMD, CFL1, SDHA, SRSF5, RPL36A, TPI1, ACTG2, MAP4K5, LSM6, AP1G1, HIPK4, GTPBP4, SSBP1, PIK3R4, RPS3, AMOTL1, SEC22B, NOTCH1, HYOU1, FAR1,
SLC25A5, RPL15, HSPA4, CSRP1, GBF1, GNB4, SOS2, TMED10, RAF1, EP400, PABPC1, TUBB4A, TCP1, UVRAG, BRCC3, HADHA, RPLP1, OSBPL8, STK11, AP2A1, RPL17, MICOS13, HADHB, PPP1R3F, HSPA9,
S100A11, SIRPA, INPPL1, LARS1, RUVBL1, TOMM70, CCT5, RPLP2, SLC25A12, IRS2, TP53, CREB1, LZTS2, PI4KA, ECPAS, HNRNPA2B1, NEDD8, VAV3, RPL26L1, RBL1, SNRPA1, TMPO, CSK, PNO1, PIK3C2B,
RB1CC1, H2AJ, RPS2, YBX3, CCT3, NEFH, SNRPD1, POP1, HDLBP, U2AF2, SNRPB2, AP2B1, SNRNP200, MAPK3, GTF3C5, TOMM22, DNAJA3, AKAP11, IRS4, HUNK, MYL6, GIT1, NKRF, ATP5F1A, DCAF7,
H2BC15, FUS, MTHFD2, SHC1, SCO2, PHB1, CDC42EP4, DHX9, OSGEP, TBL1XR1, SSBP3, GEMIN5, H2BC11, WIPF2, HSPH1, RPS4X, RCN2, ATP5MF, USP11, RCN1, GNB3, CCNA2, RBBP6, H2AC4, HNRNPA0,
MAGED2, DNAJC9, VIM, ATG13, FANCI, EWSR1, RPS23, PRPF8, ASAP1, DDX21, USP7, ATAD3A, COPG2, TRMT6, RPL23A, H2BC7, PLCG1, HSP90AA1, CLPX, H2BC14, DPM1, H2AC12, HNRNPM, DNAJA1, RPS8,
CANX, SLC25A6, SMC4, HECTD1, NUCLEOLIN, ATP5MK, CCT7, PRKAG1, DOCK5, DARS1, BSG, RPL10, TRMT2A, LIMS2, H2AC14, RPS15A, RBM27, H2BC17, TUBA1A, RPS26, THRAP3, YBX1, EPRS1, ALYREF, NDUFS3,
HNRNPC, DDX18, PRKRA, RUBCNL, RPL6, WDR77, EGFR, ASF1B, ESYT2, WASL, PLK1, YWHAZ, RPL13, HSPA7, EPB41, GLUD1, FLNA, RPS15, RPL3, LARP4B, PPP1CC, ARAP1, SEC61A1, ACOT8, H2AC25,
MGME1, CTBP2, GLCCI1, HNRNPK, MTA1, SLC25A21, NCKAP1, PPP2R2D, TARDBP, PIK3R1, ODR4, RHOT2, TRMT112, KHDRBS1, BIN1, TIMM13, RPL19, RPS25, HEATR1, DYRK1B, EIF3B, SLC25A19, RPL18, HNRNPD, AKAP8L,
NAA38, ARHGAP12, SNX18, EIF2S3, XPO1, HNRNPH3, GAREM2, CCT8, SNRPD2, HSPBP1, MAP4K3, CCT4, RPL5, ATP2A2, SPTLC1, ILF3, RPSA, TECR, CAPRIN1, DNAJB11, PIK3CA, CLPP, DAZAP1, HNRNPH1, HGS,
H2AC13, CCT6A, EPS15L1, ERP44, H2AC6, LRPPRC, NSUN2, DHX16, ASCC3, SPINDOC, ATP5PO, ELAVL1, DDX55, DDX6, STAU1, PTPRJ, STAT3, ARHGEF2, CTSB, RPS9, RADIL, SRP9, SLC25A10, LPCAT1, FAM117B,
EP300, LSM14A, VPS18, EIF3A, PIK3R2, AURKB, PSTPIP2, PRKAR1A, ACTA2, CDC37, SRSF11, RTCB, HSP90AB1, RHBDD2, SLIRP, CUL3, COPA, GANAB, H2BC3, EDARADD, SKI, ABCE1, TIMM50, NISCH, ULK2,
ATP5F1C, PGRMC1, GNB1, DYNLL1, AIFM1, SEC61B, EIF3D, DHX30, SIRT7, HSPA8, KIF2A, MAD2L1, RPL26, TSG101, G3BP2, FAM117A, RPS28, KDELR2, CEPT1, SYNJ1, PARVA, KIRREL1, MRPL12, EIF3G, PSMC2,
KIF11, CLNS1A, EEF1A1P5, PES1, GLRX3, MIF, MAIP1, RNMT, LARP1, GTF3C1, P4HA1, DIAPH1, GLDC, PSMC5, G3BP1, VPS33A, WIPF3, SERBP1, PTPN11, BAG2, PPP1CA, VCP, PPP2R5E, SLC25A4, XPO5,
TEC, SRP14, RUVBL2, EIF3F, HSPA1L, GCDH, RSU1, HSPD1, NOP16, PCBP1, SNRPF, MAT2A, CKAP4, PRKAG2, PSMD3, RBM42, SUB1, PPP5C, RBMX, GYS1, ELOC, BRCA1, XRCC6, CKB, RPS18,
HUWE1, GTF3C6, RTRAF, BCR, ZNF516, ACSL4, FXR1, FAU, SH3PXD2B, SSB, DBN1, ADRM1, FIP1L1, RBBP7, AGER, LYPLAL1, NCKIPSD, PFKP, CCT2, TIMM23, SLC25A11, HNRNPUL1, MOV10, AASDHPPT, STT3A,
TAF15, RPL35, USP39, HAX1, ADAR, LRRC59, SF3B3, MPO, CAD, IPO9, ATP1A1, TGFBRAP1, HNRNPR, CBLB, TRIM28, MOGS, RBM39, COPB1, CPSF6, CDIPT, LIMS1

Link: http://www.ncbi.nlm.nih.gov/gene/11180
